chemical compound excretion: increased (2-methylbutan-1-ol)
Saccharomyces cerevisiae S288C, Saccharomyces Genome Database phenotype annotations

Parent terms: is a chemical compound excretion: increased

Genes whose perturbation gives this phenotype (1):
- ILV1 (threonine ammonia-lyase ILV1): reduction of function, classical genetics PMID:35020456
